GO term: regulation of corticotropin-releasing hormone secretion
Species: Sus scrofa
Database: Gene Ontology annotations
Description: Any process that modulates the frequency, rate or extent of corticotropin-releasing hormone secretion.
Identifier: GO:0043397
Synonyms: regulation of corticotropin-releasing factor secretion; regulation of CRF secretion; regulation of CRH secretion
Parent terms: is a regulation of peptide hormone secretion
Regulates: regulates corticotropin-releasing hormone secretion
Child terms with annotated genes: positive regulation of corticotropin-releasing hormone secretion (1)
Aspect: biological process
Evidence codes: IEA electronic annotation

Genes annotated directly (1):
- HTR2C (5-hydroxytryptamine receptor 2C): involved in, IEA

Further genes annotated to more specific terms (1):
TNFSF11
